KLK8 (Homo sapiens): relations recorded in curated interaction databases

KLK8 interacts with ARF5 (IntAct/BioGRID) [PMID 26186194, 28514442, 33961781]; ATP4A (IntAct/BioGRID) [PMID 26186194, 28514442, 33961781]; CYSRT1 (IntAct/BioGRID) [PMID 32296183]; DDX19B (BioGRID) [PMID 26186194, 33961781]; HEATR6 (BioGRID) [PMID 33961781]; HLA-C (BioGRID) [PMID 33961781]; HTT (IntAct) [PMID 32814053]; IL17RA (BioGRID) [PMID 33961781]; KLK6 (IntAct) [PMID 32814053]; KRT31 (IntAct/BioGRID) [PMID 32296183]; KRT34 (IntAct/BioGRID) [PMID 32296183]; KRTAP1-1 (IntAct/BioGRID) [PMID 32296183]; KRTAP10-3 (BioGRID) [PMID 25416956]; KRTAP10-8 (IntAct/BioGRID) [PMID 32296183]; KRTAP5-9 (IntAct/BioGRID) [PMID 32296183]; LMF1 (BioGRID) [PMID 26186194]; MGST3 (BioGRID) [PMID 33961781]; MT-ND1 (IntAct/BioGRID) [PMID 26186194, 28514442, 33961781]; NBPF19 (BioGRID) [PMID 32296183]; NOTCH2NLA (IntAct/BioGRID) [PMID 25416956, 32296183]; NOTCH2NLC (IntAct) [PMID 32296183]; RAB39A (BioGRID) [PMID 26186194]; RAB39B (IntAct/BioGRID) [PMID 26186194, 28514442, 33961781]; RGS2 (IntAct/BioGRID) [PMID 21988832]; SERPINH1 (IntAct) [PMID 32814053].
KLK8 interacts with SLC16A10 (IntAct/BioGRID) [PMID 28514442]; SLC1A4 (BioGRID) [PMID 26186194]; SLC22A18 (BioGRID) [PMID 33961781]; SLC25A15 (BioGRID) [PMID 33961781]; SLC25A4 (BioGRID) [PMID 33961781]; SLC2A8 (IntAct/BioGRID) [PMID 26186194, 28514442, 33961781]; TAMM41 (BioGRID) [PMID 26186194]; TGFBR2 (IntAct) [PMID 32814053]; TIMM17A (BioGRID) [PMID 33961781]; VWDE (BioGRID) [PMID 33961781]; WFS1 (BioGRID) [PMID 33961781]; ZDHHC17 (IntAct/BioGRID) [PMID 24705354].